Factor: F23B12.7 (uncharacterized protein)
Species: Caenorhabditis elegans
Database: GTRD 18.06
Method: at least one ChIP-seq meta-cluster of the factor in the promoter, -1000 to +100 bp from the transcription start site

Bound genes (2138):
C53B7.8, dnj-12, ska-3, rpl-15, F35A5.10, tyr-3, W03C9.t1, E01H11.t1, F58D5.t1, C41C4.9, knl-1, Y82E9BR.27, T04D3.t2, sym-3, T06H11.18, 21ur-13751, F10E9.11, sec-24.1, R04D3.t5, F28H6.8, pfd-6, T10B5.4, nxf-1, mcm-7, ekl-4,
Y7A9D.65, Y39E4B.6, K08B5.t2, mekk-3, Y7A9D.t2, F42A10.t2, F10D2.13, wrt-3, rpl-24, his-61, 21ur-1525, C15C6.t1, F22F1.7, ZK899.9, C24G6.10, stau-1, C26F1.13, W03F8.4, 21ur-3045, F52D10.7, ife-3, K03F8.3, F27D9.9, cec-5, nbet-1,
lbp-4, D2005.4, rpl-35A, Y71H2AM.t1, let-504, eif-1, mcrs-1, C28G1.2, 21ur-14023, M01G5.1, tos-1, C09G1.2, T04F8.15, C45B11.9, daf-15, T07H6.t1, mir-64, 21ur-11631, Y4C6B.t2, ZK1098.2, Y71F9AL.19, srd-44, M01E5.3, Y62F5A.12, sls-2.16,
F14F7.t1, K10C8.t1, F27C1.17, C04E7.7, C01C4.5, C25F6.23, mrpl-17, Y23H5A.9, atp-5, R186.3, eif-3.E, ran-4, clh-5, asg-2, egg-5, H08J11.13, Y73F8A.1173, T03E6.13, pabp-2, akt-2, hpo-9, spe-48, dpm-3, F43C9.t1, F36A2.7,
C06B3.6, hlh-30, T19B4.9, Y59E1B.t2, B0334.12, M106.6, cts-1, cpt-2, T04C12.18, rund-1, F10D2.15, msp-52, gfrl-1, Y48G8AL.18, C34C12.8, C24F3.7, C06A5.3, linc-92, mir-80, Y39B6A.t9, F10E9.7, rheb-1, F41H10.4, T28D6.10, Y65A5A.t1,
patr-1, tftc-1, F35H8.10, B0412.7, mrpr-1, lin-54, rte-3, C13B4.1, mev-1, F59C6.18, ZC449.10, C17H12.2, D1073.2, C09H10.11, Y53C12A.12, R05F9.9, Y43F8C.3, K03B8.18, K11H12.12, mes-6, C10C6.8, tomm-20, vha-12, F44E7.4, K11H3.t2,
R11.t1, F36H12.66, C39F7.5, H35N09.t1, F59C6.19, rpb-12, F13H10.8, sls-2.7, M163.20, Y82E9BR.30, jmjd-4, wee-1.3, Y48G8AL.17, Y37E3.29, ucr-2.2, usp-4, npp-8, 21ur-789, mab-10, cct-5, prmt-1, cgh-1, hsp-6, F55G7.t2, Y105C5B.1415,
Y105C5B.t4, lin-46, T22A3.t1, mog-5, C53C7.6, Y55F3BR.15, tag-72, lrk-1, 21ur-12748, ubl-5, ZK262.17, nhr-69, ubxn-6, C55A6.1, T23H2.3, cyn-15, cap-1, ZK994.7, C02B4.t1, C39F7.7, rplp-2.1, pafo-1, ints-1, K01G5.10, ZK783.8,
T25B6.t2, hex-3, T08G5.11, C04C11.8, K02B12.t1, bet-2, C05D2.16, mir-5549, C18B12.4, ngat-1, K11H3.9, suco-1, acl-6, rpl-18A, K07C5.11, R07E4.5, uso-1, chd-1, M01E5.t1, pdi-6, 21ur-12279, gex-4, vps-72, C30C11.14, 21ur-13202,
C06B8.15, hat-1, F31B12.3, sop-2, rpb-3, 21ur-9650, trap-1, K09H9.7, ZK994.11, F42A10.t1, C09H10.13, R151.11, R09E10.8, chmp-7, F10D7.5, dkc-1, spdl-1, rfc-1, scc-2, F52E10.t5, snr-4, 21ur-14295, C24H11.t1, prp-19, T18D3.t1,
F33D11.t2, K09H11.16, spin-4, syf-2, ttc-7, C29F7.t2, sup-6, rpl-27A, F19B10.1, 21ur-8851, T21B10.3, F54C9.16, mys-1, B0041.9, C09B9.t1, F44E2.9, T19B4.8, fbxc-44, nstp-10, 21ur-13429, ZK899.t1, ucr-2.1, F59C6.15, Y92H12A.8, K02C4.7,
rab-5, F52C9.t1, 21ur-1894, W06B11.9, T19C4.16, B0523.6, T06D8.11, vbh-1, R53.9, W03F9.1, F09B9.t1, F28F8.t2, ZK265.10, mif-3, ZC328.5, F53H4.4, C03B1.16, F18C5.t1, B0361.13, F32D8.13, R53.11, F25F6.2, Y24D9A.10, 21ur-12756, pdhk-2,
micu-1, cTel55X.1, lelo-4, Y62E10A.20, cdk-1, rps-8, F12F6.14, rps-13, trap-2, cmtr-1, F38G1.t2, dnj-19, F18C5.13, nola-3, R151.12, eif-3.B, eef-1B.1, M163.19, eaf-1, T24H7.6, sam-4, M28.13, F20H11.4, Y54G2A.70, T04D3.5,
Y43F8C.22, W02G9.9, mrps-15, F28H6.9, rer-1, Y24F12A.1, T24G10.2, hmgs-1, abtm-1, F54H12.9, pdtf-1, pcrg-1, M01E10.t1, Y66D12A.29, pid-3, ire-1, rps-2, Y53F4B.9, uncp-18, ubxn-2, C51F7.4, F13G3.10, E02D9.1, F42F12.14, C17C3.23,
mrck-1, dnbp-1, hyls-1, Y69A2AR.18, F28F5.t1, H35B03.2, prp-18, F57B9.1, snt-2, eif-3.C, ZK622.t1, mrpl-34, Y71F9AL.9, Y71D11A.7, K08E7.11, rpl-38, C53C7.t3, rpt-6, Y53C10A.t1, slc-9B.2, K07D4.2, smgl-2, cdk-11.2, prp-40, ufd-3,
K07H8.14, mrps-31, H35N09.t2, dhs-8, rpn-9, C18D11.3, larp-1, rpl-5, nduf-11, mlcd-1, cebp-1, hrpa-1, nuo-1, C14B9.13, F17E5.2, fbxb-85, H41C03.3, T01C1.9, sec-15, rte-2, F02H6.72, B0524.6, gpap-1, srrt-1, Y45G12B.2,
Y55F3BR.19, B0432.10, 21ur-5279, 21ur-7304, R53.4, K05G3.t1, R11.t2, 21ur-12380, H09I01.2, trpp-9, Y7A9D.66, rpl-37A, egg-1, rpb-10, mcm-2, Y119D3B.12, spat-2, F18H3.4, C50E3.5, R08D7.4, rpl-11.2, wdr-48, ucr-1, T01B4.t1, nspc-17,
snrp-3, vig-1, vps-60, rde-2, B0244.t3, 21ur-5229, exo-1, tif-1A, Y55F3BR.t1, dli-1, hach-1, T09F5.t1, T25E4.t1, H06A10.3, cdc-6, F14F7.6, F21D5.7, C06E4.16, 21ur-5535, lpd-7, C06B8.t3, nrde-4, ife-2, C52B11.5, C42D8.14,
Y43F4A.5, eif-2Bbeta, F46C5.9, B0280.21, sdha-1, mir-5595, popl-7, rsp-5, rsp-8, R11B5.3, lin-7, T01B4.7, F42G10.4, T21B4.19, orc-5, znf-207, mdf-2, lgc-25, W04C9.4, mdt-26, Y71H2AM.20, Y54G9A.5, F44E2.8, T14B4.t1, fbxc-23,
zfp-1, C28A5.1, F28H6.t2, Y37E3.22, C34E10.10, btbd-10, ceh-92, zwl-1, K08F4.14, ddx-15, pri-2, C54C6.9, gphr-1, rpa-2, nsf-1, F02H6.t1, swsn-6, scc-1, Y69A2AR.t2, T06D8.17, ego-2, 21ur-3995, sir-2.2, F08G5.18, vha-15,
Y82E9BR.3, nfx-1, stc-1, R160.11, T27A8.8, pcn-1, Y38F2AR.16, Y39B6A.70, 21ur-3718, F37C4.5, prp-8, plrg-1, T24H10.1, F44E7.17, dnsn-1, txdc-9, C12C8.t3, mrpl-45, F01D5.12, Y39A1A.t1, rsr-1, ruvb-2, K03H6.9, rab-18, Y25C1A.t1,
islo-1, zip-4, 21ur-12033, sls-2.1, cox-14, F38E11.9, F28F8.t4, F28D1.13, 21ur-10291, F42G10.t1, Y37A1B.334, ZK643.9, Y53C12B.1, F57B10.17, K02A4.4, F08H9.11, F22B7.t2, glr-6, C07A12.19, sls-2.13, T28D6.13, atg-9, Y51H7BR.t1, Y50D4C.5, T21B4.18,
F36H12.65, C16A11.2, C11G10.t1, Y7A9D.t3, mdt-9, C47C12.8, F25F6.t2, cct-8, ceh-38, srr-10, alg-5, ubq-2, rpl-9, aqp-9, W04D2.7, F43E12.1, tasp-1, Y39B6A.5, K10D2.5, lsm-7, bag-1, ccz-1, vps-32.1, T10B5.13, cfim-1,
21ur-9016, rps-17, F22F1.8, asg-1, zyg-1, mafr-1, K02A4.t2, K05C4.7, T20B12.3, linc-143, exoc-7, Y39A3CL.7, C04A11.t1, 21ur-3653, nmad-1, Y95B8A.t1, 21ur-9818, 21ur-11529, cul-3, nrde-2, R12C12.6, F54D5.22, Y69A2AR.t3, Y43F4A.t1, F54D8.6,
acin-1, serp-1.1, sls-2.4, isp-1, F43G6.16, C06G1.t1, 21ur-11359, rack-1, rps-14, pqn-20, lep-2, Y49F6B.2, ndua-8, F02D10.12, F09E5.9, iff-2, Y69A2AR.37, F44A2.10, K08D12.3, F56F3.t1, F53A2.9, T03G6.t1, Y4C6B.98, pch-2, F21C3.t1,
flap-1, wht-3, rpl-7A, metl-2, gcy-28, F53G12.12, Y39G10AR.24, tbg-1, K09C8.t1, C49H3.15, 21ur-12930, pifk-1B, tmed-10, F08G5.t1, R09E10.15, F13C5.2, sls-2.8, T03F7.14, fars-1, F10E7.2, ash-2, stn-2, D2024.4, cnk-1, K10C8.5,
cel-1, C12C8.t5, dnc-1, rps-28, F17H10.t1, syf-1, Y7A9D.62, Y53C10A.18, mog-3, C14C10.8, 21ur-1139, 21ur-10649, rtw-6, T06C12.16, zfr-1, fust-1, nmat-2, pie-1, sup-5, mdt-6, T23F1.8, T10B10.t1, Y73B6A.14, F12D9.t2, F42D1.t1,
sls-2.5, T04D3.10, eif-6, trm-2A, M03C11.3, C25A1.1, Y75B12B.11, W03C9.9, 21ur-10581, dagl-2, C14A11.9, C48B4.11, Y59C2A.2, pqn-41, sas-4, T10B10.t2, gst-27, Y24D9A.9, F53F8.10, mog-4, col-38, F49C5.t2, C42D4.13, K01G5.11, F14H8.8,
F09E5.3, M03D4.78, C29F7.2, paqr-1, chk-1, mrpl-28, dpy-27, cert-1, C12C8.5, vps-24, ddx-17, farl-11, F47E1.13, F42A10.12, C43G2.t1, ZK1067.10, C33G3.12, lido-7, sre-23, srh-16, mogs-1, F19C6.4, Y53F4B.19, imb-3, thoc-3,
ntl-11, C44C10.11, Y53F4B.11, natc-1, ndab-2, sup-7, czw-1, chaf-2, mut-15, Y41D4B.4, romo-1, rps-15, spp-26, isy-1, ahsa-1, cdc-14, F38G1.t1, apg-1, erh-1, F33C8.8, Y111B2A.1, rab-30, tmem-184, rte-4, F41A4.3,
F52H2.14, F52H2.t1, hsp-90, C18A3.14, W04D2.14, R05H5.3, wdr-46, Y65A5A.25, C11E4.8, eea-1, F43G6.3, mars-1, Y74C9A.6, snu-66, W08E12.7, rpl-18, hcp-1, Y53F4B.54, H06I04.9, T08B2.t1, pqn-71, T26C11.t1, 21ur-11384, K08B5.t1, immt-1,
F55F3.t2, Y54G2A.45, F25F6.3, snpc-3.4, R13G10.5, rbm-7, pole-1, R07E3.1, srlf-7, Y59E1B.5, copd-1, emr-1, K08F11.7, K08E7.t1, 21ur-4078, Y57G11B.t1, F47G4.9, atf-4, daf-10, smy-3, T24B8.7, mrpl-19, F53F8.t1, mlc-5, Y94H6A.t1,
idpp-5, W02G9.t2, F38A5.2, F52H2.10, cyk-7, Y48C3A.20, ZK822.t1, ppm-1.G, T27A3.12, math-33, kbp-4, snb-1, vps-15, sec-22, linc-78, K09H9.1, thum-1, his-62, C40H5.13, smu-2, F56F4.t2, R04D3.13, F29C4.t1, gsox-1, ubc-6,
F32B4.t1, col-63, C46C2.12, rga-3, Y53C12A.3, T21B4.t1, F22B7.16, F02D10.t2, hsr-9, rbm-12, mtcu-2, Y41D4A.6, col-71, K10B2.4, K07C10.2, T19C3.11, hpo-18, ZK622.8, ZK970.11, fbxb-58, rbm-5, Y54G2A.t2, maa-1, F58A4.6, mpst-1,
C02D4.8, F55G7.6, mir-2214, Y106G6D.5, nurf-1, F54D5.9, ccdc-47, emb-5, rpl-23, C47E8.4, C36B1.16, rpl-4, F54F7.t1, 21ur-13723, rbg-3, nhr-47, 21ur-8209, vha-8, mir-354, rpn-11, 21ur-12485, WBGene00195249, C27A2.10, mrps-17, famh-136,
lias-1, Y75B8A.31, H08J11.t3, mma-1, rsl-24D1, W03F9.2, metl-1, eif-1.A, swsn-3, rps-23, F59A7.8, nosr-1, F54E7.10, nhr-142, K09E9.1, vha-1, glit-1, F13H8.2, lin-35, pph-4.1, fubl-2, ZK1321.4, W04C9.2, K12H4.t1, B0412.6,
Y73B6BL.282, gtsf-1, spg-7, K07A1.t1, kvs-3, F57G8.t1, Y95B8A.13, Y17G7B.18, W09G10.t3, acs-19, enpl-1, rpt-1, W01D2.7, citk-2, W03C9.5, Y92C3A.t2, C05G6.t1, R04F11.5, C02F12.t1, cup-5, C49A9.10, ergi-3, lsm-5, C47D12.2, C06E4.t1,
E04F6.6, K04A8.t2, C28G1.9, C45B11.8, C43G2.30, arp-1, prdx-2, lpd-2, rfp-1, Y37E11C.3, suf-1, F17H10.1, T06G6.13, C24F3.2, rbc-2, Y4C6B.t1, ccdc-12, trr-1, usp-39, try-3, T15B12.t1, 21ur-5470, T28D6.t2, 21ur-2607, 21ur-6749,
T11G6.5, cku-80, rpl-37.1, knl-3, F47E1.t1, mex-1, Y54G11A.17, snfc-5, C37A2.8, ragc-1, 21ur-2888, 21ur-3824, rpl-35, C04G6.12, fdx-2, Y53F4B.48, W06D4.3, pqbp-1.2, his-67, rae-1, rps-27A, F38E11.14, Y17G9B.5, C09H10.5, cdk-7,
mrps-24, K08F4.3, rnf-121, C06A1.9, Y4C6B.3, Y87G2A.18, lid-1, C55A6.10, ZK994.t2, K02B12.11, exos-4.1, W02G9.t1, set-26, F12D9.7, pqn-70, pab-1, swsn-7, spk-1, ugt-40, ddp-1, rtw-5, C08F8.13, immp-1, 21ur-13029, bre-4,
T28C12.t1, cox-5B, atx-2, T09B4.t1, B0041.8, T03F7.8, Y39B6A.37, K11C4.6, pbs-1, mrg-1, T23F1.9, Y116A8C.9, K04C2.11, har-1, T03F1.12, 21ur-10927, hmg-4, npp-18, Y37E3.20, C07A9.14, scpr-1, ima-1, atp-2, gut-2, K12D12.5,
F25B4.4, wapl-1, F12D9.t3, C02F5.10, C02D4.10, Y66D12A.t1, nol-56, W06B11.7, K02C4.8, figl-1, cogc-2, ltd-1, nduc-2, hda-6, unc-45, bath-42, tex-2, pfs-2, sma-9, snr-3, F15B9.14, rbd-1, M57.t1, T22C1.12, F52H2.t2,
arp-11, pas-4, nos-3, ntl-2.1, rpl-14, vps-35, mtx-1, dnj-9, fbxa-77, Y57E12AL.6, rocf-1, Y111B2A.2, 21ur-7265, C54E4.10, F41D9.15, sftb-2, ttc-4, K07C5.2, nduv-3, mpz-3, oma-2, F28F8.11, sls-2.18, rpl-8, Y92C3A.5,
hip-1, pmp-3, mig-5, gmps-1, 21ur-14806, Y39G8B.2, Y92C3A.t3, D1009.t1, pri-1, F27C1.2, tag-77, R11B5.8, mir-8186.2, Y43F4A.6, cct-7, ZK563.t1, Y67H2A.2, F46B6.15, F31B12.6, C37H5.16, zipt-11, ears-2, fkb-2, F20D12.10, fcd-2,
pfd-3, 21ur-8832, F22B7.t1, F44E7.5, unc-112, fib-1, Y57G11B.4, ppk-3, icd-1, Y73F8A.1165, F09B9.7, Y56A3A.31, F59B1.8, C03H12.1, clpp-1, cpg-1, T02E1.9, ftt-2, R05F9.14, D1086.3, mask-1, H06I04.8, pigb-1, F49C5.t4, W04C9.6,
K03H6.t1, utp-20, cul-4, emb-1, sym-4, rab-1, his-24, rnf-1, agl-1, set-21, mir-65, K09A11.t1, F14B8.t1, F54E7.11, F13A7.14, linc-118, rpl-19, F47G6.t1, T06D8.12, C09G9.1, C03A3.8, Y75B12B.12, htz-1, F25F2.1, clu-1,
Y40C5A.16, cdap-2, T06D8.9, Y73B6BL.283, atp-3, Y48A6B.3, C56C10.15, drr-2, rbg-2, Y7A9D.63, trmt-10A, F10E9.5, atad-3, F32E10.10, dna-2, W10G11.t1, dnj-11, F18H3.7, pas-3, intk-1, hsp-60, 21ur-6576, 21ur-14981, ins-39, D1009.7,
pbs-3, Y39A1A.22, snu-13, garr-1, app-1, cyb-1, tag-65, ttc-5, R12E2.13, F55A11.10, ints-4, gsp-2, emc-6, F49C5.t3, Y41D4A.4, 21ur-8265, wago-4, 21ur-13014, pbs-2, mpdu-1, rbm-39, Y104H12A.t1, icd-2, sup-28, Y37E3.21,
C25F6.t4, F08G5.t3, C18B12.9, tag-340, crh-1, mei-1, tufm-2, 21ur-12120, F56F3.10, 21ur-12807, D2021.5, sod-2, F17A2.t1, C40H5.t1, mics-1, ile-2, 21ur-13268, W02G9.7, rps-20, puf-9, mcd-1, Y47D3A.1, chst-1, cyn-1, clec-126,
gcy-35, atg-18, K11H12.8, smu-1, C18A11.t1, cox-4, T14F9.13, sri-5, W01D2.9, Y23H5B.7, C37A2.t1, dnj-28, T04F8.t1, ran-1, C25F6.6, F29C4.12, rps-26, lhgd-1, rps-19, mcm-3AP, pkhm-2, pqn-53, copz-1, hmg-11, Y94H6A.3,
F35H8.t1, calf-1, R03E1.t1, mdt-22, C04E7.t1, adr-1, F08G2.13, B0511.17, R186.8, Y71G12B.35, F33D11.15, T06H11.17, F54C9.17, W08G11.6, gmeb-1, dot-1.1, ztf-7, cpg-4, R07E4.3, tba-2, C01G10.7, T04D3.t1, mir-353, pak-2, ssb-1,
W01D2.3, eif-3.D, F02D10.11, gex-3, C16C10.4, 21ur-3468, ift-43, klp-13, Y23H5B.10, W06G6.18, C34C12.2, C06G1.t2, Y54E2A.8, cyp-43A1, W01G7.4, aka-1, mdh-2, F26E4.14, F59C12.7, Y73B6BL.t1, fip-1, D1046.6, VC5.2, K04D7.17, C24H11.13,
K11H3.11, tmem-107, rpl-21, nfm-1, Y38F2AR.14, Y43D4A.t2, thoc-7, pinn-1, K10B3.5, rps-27, 21ur-6072, ZC412.12, F44E7.13, dnj-13, npp-7, inf-1, rps-4, ZK994.9, Y55F3BR.17, pash-1, ZK678.t1, mir-229, rnh-2, hrpu-2, F02D10.14,
rpl-29, F59C12.t3, 21ur-138, ZK678.11, ptrn-1, sec-3, npp-19, 21ur-15024, Y92C3A.9, F38G1.5, spig-18, simr-1, ZK783.t1, W02H3.t1, Y45F10D.7, R01H5.2, aps-3, F54F11.6, yju-2, C24H10.2, rplp-2.2, cct-1, tofu-6, rps-9, tbb-1,
Y66D12A.28, dnj-22, C45G9.2, F54D5.7, R11B5.t3, R06C1.4, K04A8.t3, aat-3, C15C6.5, D1073.3, K03B8.t1, tim-1, Y22D7AL.4, R04F11.2, gsy-1, F22F1.6, nra-2, F13H10.11, daf-18, rfc-4, phb-1, rpl-36A, F54C9.12, slmp-1, rga-2,
sec-16A.1, M02F4.t2, sdc-2, F53G12.16, T24B8.12, K02E11.13, Y116F11A.9, Y105C5B.t1, spas-1, F53C11.5, F57G8.t4, nol-58, F36H1.17, Y47H9C.8, C29F7.t3, T24A11.5, Y45F3A.1, C27H5.9, nduf-9, ppm-1.H, ppgn-1, mppb-1, Y55F3AR.2, fbxa-90, 21ur-11355,
C27A2.t1, C08F8.9, mrpl-36, C27F2.9, F08G5.t2, dld-1, ubc-7, ZK994.t3, hmg-12, F08G5.3, R04F11.t1, ima-2, Y48C3A.25, mom-1, K08B5.4, mdt-19, eif-3.I, ZK262.t1, DL2.2, mrpl-35, cup-14, 21ur-2298, C10G8.t1, polh-1, vars-1,
cpsf-1, ndk-1, rps-10, Y54G2A.t3, malt-1, rpl-30, C16D9.12, T28B4.t1, AH9.7, F59A6.11, F55A11.13, krr-1, K08E7.12, cebp-2, gei-6, eif-2gamma, Y67A10A.14, C16A3.11, pvf-1, C17C3.22, mrpl-47, B0350.73, pcaf-1, C28A5.10, spd-2,
C12C8.t4, T10E9.8, T22A3.11, crn-1, Y53F4B.47, nud-1, F32H2.10, Y41E3.1, cdkr-3, Y46E12BL.2, T23F6.3, sls-2.17, 21ur-7009, T09F3.4, pdp-1, Y54G2A.44, rps-15A, C36E8.11, F22F1.9, E03E2.2, K02A4.9, brc-1, rpsa-1, Y50D4A.4, aco-2,
F17H10.8, F28H6.t1, rpl-39, C06B3.7, ari-1.4, pir-2, M163.11, wve-1, twk-10, F52E10.7, C03H5.5, psf-1, nsun-5, hsp-110, T09B4.t2, F52C9.10, F35D11.4, fbxb-72, C17G10.14, exos-8, H08J11.t5, reps-1, sor-3, 21ur-11261, E03E2.t3,
F20D12.12, 21ur-5791, T06H11.t2, F01D5.14, F12F6.13, T01C1.t1, miz-1, ctf-4, F36H12.14, npp-2, unc-40, efl-1, sqv-3, use-1, C49F5.t1, rpb-11, C24G6.12, F12F6.11, F58B3.6, C18A3.12, pph-4.2, lin-53, F38E11.10, C02D4.t1, T26A8.6,
sna-3, C08B11.13, C42D8.t1, Y116F11A.8, C25A1.16, sgo-1, eef-1B.2, npp-12, cchl-1, rpl-34, F22F1.t6, gid-8, 21ur-10941, vps-51, R07E5.17, clsp-1, tre-1, C41C4.11, T06G6.15, K09E9.5, ndub-8, K02D7.t1, F52H2.5, C18A11.13, rab-11.1,
cct-6, rps-3A, tcab-1, ZC506.1, F35A5.t1, K08B5.5, K07A1.19, eor-2, isw-1, C11G10.3, ints-9, 21ur-13256, ajm-1, mes-2, ZC449.t1, ubh-4, F59C12.t2, cyc-1, F55F3.6, F48A11.4, 21ur-356, K07C10.6, Y75B8A.23, C04F2.t1, Y116F11A.t1,
21ur-5218, ifet-1, picd-1, fbxa-76, Y65A5A.t2, col-2, 21ur-13227, K09H11.9, Y49F6B.8, R13A5.16, rps-12, bli-6, F10E7.11, 21ur-13468, T28B4.14, T27A3.9, his-37, F55A11.11, eef-1G, C11E4.t1, Y54E10A.10, T08B2.13, dvc-1, hrpf-2, nhr-255,
F59C12.10, F28H6.7, W06G6.20, eif-3.H, F49E2.t1, ZK643.2, spcs-2, arf-6, nhl-2, ran-5, ave-1, C33G3.t2, eelo-2, 21ur-13616, 21ur-8015, K05F1.6, T04A8.17, apb-1, daf-31, F43E12.6, C16D9.t2, R09E10.t1, memb-1, C26F1.3, clec-53,
Y54G2A.t5, perm-3, rcat-1, npp-14, wrb-1, snpc-1.1, K12H4.5, set-4, lmtr-3, Y25C1A.t2, K11E4.11, spig-12, kin-20, F02E8.4, F10E7.5, F09G2.2, F57A10.2, sls-2.19, LLC1.120, Y47G6A.14, R04D3.t2, npp-3, Y39A1A.21, W03H9.2, smr-1,
rps-29, C42D4.17, C09E7.7, atp-1, asb-2, slc-36.1, uggt-1, nucl-1, act-1, clic-1, pdi-2, cdc-48.1, 21ur-5375, T08A9.t1, ZC412.5, csc-1, frg-1, WBGene00021803, par-2, pgk-1, T28F2.1, F49C5.14, aipl-1, W02D9.2, rpr-1,
Y69A2AR.41, F28H6.t3, mir-66, F56F4.11, F42F12.t1, vha-9, T08A9.15, F59C12.9, tiar-1, srz-97, rib-2, sqd-1, attf-6, idhg-1, W10G11.t2, K11E4.t1, C08D8.3, R01H5.t1, srh-267, mak-2, T10B9.11, K04G7.1, C31C9.7, C37H5.15, F19F10.11,
misc-1, T10B5.3, nyn-2, 21ur-8844, K10H10.11, srh-269, F17C11.15, F58G1.11, K12H4.10, C28G1.t1, tbc-11, rte-1, W01C9.6, imp-2, C16D9.11, Y51H4A.t4, smg-1, Y66D12A.24, F54C9.14, wip-1, F43E12.t1, C14B9.10, linc-44, pole-4, C15H11.11,
B0393.10, rab-7, agt-2, Y53C12A.t1, supr-1, F01D4.5, eel-1, F54F7.12, ecps-1, R07E5.7, R03G8.4, rps-5, mccc-1, smc-5, iff-1, 21ur-14318, unc-85, lis-1, ZK970.10, zipt-9, K02D7.8, Y22D7AL.10, rde-4, B0250.15, F10C1.t1,
F54D10.5, F26E4.16, pid-5, Y82E9BR.t1, H09I01.4, ZK1067.t1, 21ur-8976, sel-5, Y55F3BR.9, F56F3.11, sucl-1, 21ur-5867, T07H6.t2, perm-1, C24H12.4, M163.t2, F42G8.16, hpr-9, 21ur-13979, lsm-1, clec-57, K04C2.t3, D2021.6, ZK643.5, ubr-4,
C03A3.t1, T04D3.t3, ced-5, rpl-36, rsp-1, C15C6.3, mpz-5, rps-7, F15H9.t1, R03E1.t2, B0250.19, Y53C10A.17, T24B8.22, F31F7.5, C46C2.8, rps-3, zip-2, F52D10.12, R02E12.t1, Y69A2AR.39, Y53C10A.16, kbp-3, cyc-2.1, taf-4, C52E4.8,
mir-4936, T13F2.6, eef-1A.1, H06A10.t1, C45G9.11, Y59E9AL.36, R12E2.18, lin-49, rpn-3, top-2, M01F1.4, spgt-1, 21ur-15409, T25E4.3, C06G1.11, unc-59, lpd-9, Y55F3BR.16, W08E3.4, algn-6, spc-1, E01B7.2, F44B9.11, swp-1, W03G11.t1,
zen-4, rpl-6, klp-18, rpl-7, W06G6.t2, sco-1, C35B1.5, his-68, C29H12.2, lev-9, mrpl-12, alkb-7, hcp-4, C03H5.3, dad-1, C37H5.5, mcm-4, attf-2, Y55F3BR.6, mans-3, T07D10.t1, H35N09.4, pola-1, npp-1, rpl-17,
rps-21, F12F6.17, Y57E12AL.1, slrp-1, uba-5, rbg-1, herd-1, C16D9.13, R11B5.t2, cyn-3, klp-19, tsr-2, C01A2.4, F12D9.5, C27H6.5, C16D9.10, bop-1, lron-10, aly-2, R11.t3, Y57G11C.1140, rps-11, C52E4.14, coh-4, 21ur-865,
B0350.t1, mir-51, rpl-12, F32A6.t1, sna-2, T10B9.12, 21ur-14078, Y82E9BR.19, ufd-2, F44A2.t1, F22F1.t5, suds-3, wdr-23, Y92H12A.t1, 21ur-10279, D1007.20, 21ur-13331, ZK154.t2, rmh-2, set-16, 21ur-13318, T08B6.64, T28D6.15, M01E10.5, C48C5.t2,
C28G1.8, B0280.22, F41D9.t1, ZC412.t1, R04D3.t3, mrpl-49, linc-33, ZK563.8, 21ur-6356, ZK622.1, F15B9.t1, 21ur-10560, R12C12.13, T23F1.t1, T14B4.3, rme-4, B0393.12, Y71F9AM.7, C41D11.3, 21ur-6489, rpl-41.2, F38E1.6, phb-2, C08D8.6, bra-1,
D1007.22, F32A6.12, jhdm-1, 21ur-7860, F09G2.14, haps-1, Y37A1B.t1, Y40C5A.17, rsp-3, rpl-3, hmg-6, C14B9.t2, T20F7.1, egrh-2, B0041.5, aip-1, Y37E3.27, rps-24, T25B6.10, sec-61.B, D2023.6, cyn-4, 21ur-5629, snr-2, K06G5.6,
rpn-5, ZC13.1, fau-1, ubc-9, F31B12.t1, csb-1, kin-29, K02E11.t1, ZC455.t1, C10G8.9, ZK899.10, sas-6, W02C12.4, F42C5.12, sin-3, erfa-3, Y39A1A.29, 21ur-13371, F14B6.t2, gpa-1, ego-1, F41D9.t2, F56C3.t1, ZK484.9, M02F4.t1,
sls-2.9, disl-2, F30H5.4, ima-3, R148.3, tbc-14, Y66D12A.6, C02B4.3, mrpl-23, F15D3.t1, F08G2.5, F22F1.5, F56F4.10, arx-2, B0244.t1, F12D9.t4, F59C12.11, T23H4.t1, nipi-3, mfsd-13.1, trap-3, cox-5A, ZK973.8, pqn-59, sgt-1,
ZK507.t1, F10C1.16, T10E9.2, phm-2, 21ur-12759, rfgp-1, Y87G2A.1, D1046.t1, rpl-10a, F41A4.t1, W05B2.8, F36A2.9, F10E9.4, T04A8.8, fbxl-2, linc-60, shpk-1, 21ur-4616, srpa-68, rpl-28, plp-2, nifk-1, C51F7.3, Y39B6A.43, lim-8,
cap-2, cept-2, Y53C10A.t3, F19H6.t1, ZK265.11, rpl-13, C28A5.t3, sas-5, mir-253, eef-2, rsp-2, epg-4, F55F3.8, ldp-1, F41D9.t3, ZK622.6, F01G12.t1, W09C5.1, W03C9.11, rad-51, T26G10.1, C18H7.16, C09B9.80, F31F7.6, Y37E11AM.2,
K09C8.11, rpac-19, mrpl-1, K04C2.10, cpg-2, nol-10, F26F4.14, F59E12.14, lin-36, ufd-1, Y73E7A.1, fbxl-3, tin-9.2, F02E9.5, Y18H1A.t1, alh-9, mrpl-15, pfd-1, F11A10.9, C01G8.1, lin-9, Y25C1A.8, T14F9.t1, piit-1, sec-61.G,
F58G1.2, T19C4.11, E03E2.t1, C05H8.3, F01G4.6, gtbp-1, F25H8.2, npp-13, nrd-1, F39B2.14, F26F2.7, Y51H7BR.9, T04C12.24, san-1, rsp-7, tmbi-4, him-17, ZK622.4, elof-1, rpl-32, slc-25A42, rpn-6.1, B0272.3, Y71G12B.30, H08J11.11,
F22F1.t9, F44E7.9, ndua-1, C24H11.2, cox-6B, act-2, sup-24, T28F2.t1, dnj-14, imb-1, tufm-1, K03F8.t1, vha-16, nasp-2, haf-3, eif-3.J, C06E4.20, F01G12.15, moag-4, eif-3.G, nas-10, F49C5.15, hrpr-1, F54F7.t2, T03E6.t1,
klp-10, K02C4.2, F14B4.t1, mgrn-1, col-185, twk-5, fipr-17, coa-3, rsp-6, K11H12.13, F08F3.8, ndc-80, H08J11.t4
